# alcohol-forming very long-chain fatty acyl-CoA reductase activity (GO:0080019)

Organism: Homo sapiens
Source: miEAA, GO Annotations indirect mature

microRNAs (26):
hsa-miR-101-3p hsa-miR-124-3p hsa-miR-1277-5p hsa-miR-155-5p hsa-miR-190a-3p hsa-miR-32-5p hsa-miR-371a-5p hsa-miR-371b-5p hsa-miR-372-5p hsa-miR-373-5p hsa-miR-3924 hsa-miR-4698 hsa-miR-4766-5p hsa-miR-484 hsa-miR-5011-5p hsa-miR-593-3p hsa-miR-616-5p hsa-miR-6715a-3p hsa-miR-6715b-3p hsa-miR-6818-3p hsa-miR-6895-3p hsa-miR-8063 hsa-miR-92a-3p hsa-miR-92b-3p hsa-miR-93-3p
hsa-miR-935
